GO term: nucleolar ribonuclease P complex
Species: Caenorhabditis elegans
Database: Gene Ontology annotations
Description: A ribonuclease P complex located in the nucleolus of a eukaryotic cell, where it catalyzes the 5' endonucleolytic cleavage of precursor tRNAs to yield mature tRNAs. Eukaryotic nucleolar ribonuclease P complexes generally contain a single RNA molecule that is necessary but not sufficient for catalysis, and several protein molecules.
Identifier: GO:0005655
Synonyms: nucleolar RNase P complex
Parent terms: is a multimeric ribonuclease P complex; is a nuclear protein-containing complex; part of nucleolus
Aspect: cellular component
Evidence codes: IBA biological aspect of ancestor; IEA electronic annotation

Genes annotated directly (5):
- popl-1 (Ribonucleases P/MRP protein subunit popl-1): part of, IEA; IBA
- Y62E10A.24 (Ribonuclease P protein subunit p20): part of, IEA
- Y37E11B.6 (Zf-AD domain-containing protein): part of, IBA
- popl-5 (Ribonuclease P/MRP protein subunit POP5): part of, IBA
- H35B03.2 (Ribonuclease P protein subunit p30): part of, IBA
